Organism: Homo sapiens
Source: Enrichr library DSigDB
Set type: genes related to a drug: targets, kinase assay hits, perturbation signatures and literature links
Resource: http://tanlab.ucdenver.edu/DSigDB/DSigDBv1.0/

Genes (47):
- ACACA (acetyl-CoA carboxylase alpha)
- AIFM1 (apoptosis inducing factor mitochondria associated 1)
- AKR1B10 (aldo-keto reductase family 1 member B10)
- AKT1 (AKT serine/threonine kinase 1)
- BAK1 (BCL2 antagonist/killer 1)
- BAX (BCL2 associated X, apoptosis regulator)
- BCL2 (BCL2 apoptosis regulator)
- BECN1 (beclin 1)
- CASP3 (caspase 3)
- CASP8 (caspase 8)
- CCND1 (cyclin D1)
- CCND3 (cyclin D3)
- CCNE1 (cyclin E1)
- CDK4 (cyclin dependent kinase 4)
- CDKN1A (cyclin dependent kinase inhibitor 1A)
- CDKN1B (cyclin dependent kinase inhibitor 1B)
- CTNNB1 (catenin beta 1)
- CYCS (cytochrome c, somatic)
- CYP2C19 (cytochrome P450 family 2 subfamily C member 19)
- DDIT3 (DNA damage inducible transcript 3)
- EIF2AK3 (eukaryotic translation initiation factor 2 alpha kinase 3)
- EIF2S1 (eukaryotic translation initiation factor 2 subunit alpha)
- EIF4EBP1 (eukaryotic translation initiation factor 4E binding protein 1)
- ERN1 (endoplasmic reticulum to nucleus signaling 1)
- GSK3B (glycogen synthase kinase 3 beta)
- HDAC1 (histone deacetylase 1)
- HDAC3 (histone deacetylase 3)
- HDAC4 (histone deacetylase 4)
- HDAC5 (histone deacetylase 5)
- HDAC6 (histone deacetylase 6)
- HSD11B1 (hydroxysteroid 11-beta dehydrogenase 1)
- HSPA5 (heat shock protein family A (Hsp70) member 5)
- ICAM1 (intercellular adhesion molecule 1)
- MDM2 (MDM2 proto-oncogene)
- MDM4 (MDM4 regulator of p53)
- MMP2 (matrix metallopeptidase 2)
- MMP9 (matrix metallopeptidase 9)
- MTOR (mechanistic target of rapamycin kinase)
- PARP1 (poly(ADP-ribose) polymerase 1)
- PPARA (peroxisome proliferator activated receptor alpha)
- PTGS1 (prostaglandin-endoperoxide synthase 1)
- PTGS2 (prostaglandin-endoperoxide synthase 2)
- PTPN1 (protein tyrosine phosphatase non-receptor type 1)
- RPS6KB1 (ribosomal protein S6 kinase B1)
- TGFB1 (transforming growth factor beta 1)
- TOP1 (DNA topoisomerase I)
- TOP2A (DNA topoisomerase II alpha)

Set: Ursolic acid CTD 00000232
